Organism: Drosophila melanogaster
Source: ChIP-Atlas target genes
Method: ChIP-seq peaks within 1 kb of the transcription start site, averaged over public experiments; at most 1,000 genes are listed

Genes ranked by mean peak score (7):
pbl CG8281 ORY Mad CG10479 CG43245 CG3036

Factor: lov (jim lovell)
